congenital contractural arachnodactyly
Homo sapiens, GenCC gene-disease validity submissions

Identifier: MONDO:0007363

Genes (1):
- FBN2 (fibrillin 2): strong (autosomal dominant, Genomics England PanelApp); strong (autosomal dominant, Labcorp Genetics (formerly Invitae)) PMID:18767143; supportive (autosomal dominant, Orphanet) PMID:20301560; definitive (autosomal dominant, G2P) PMID:8900230 PMID:9106527; 3 more
